# ZXDB (zinc finger X-linked duplicated B)

Organism: Homo sapiens
Source: ChEA3 tissue library, muscle
Content: genes co-expressed with the factor in samples of this tissue

Co-expressed genes (300):
RNF111, SIRT1, CCNT1, ZNF654, RBM27, BRAP, SEC24B, PPP2R5E, PALS1, AFTPH, WAPL, FBXO28, ZNF134, RASSF8, SYNJ1, LEMD3, RNF38, TRAPPC8, EPC2, CLOCK, RNGTT, MAP2K4, ZBTB11, ZNF148, NUP58,
TNKS, TLK2, SAMD8, TOPORS, COG3, CCDC6, FBXO33, PPP4R3A, AP4E1, AHCTF1, RLF, UBQLN1, SPTY2D1, CTC-287O8.1, TMEM184C, NAA35, TENT4B, WDR47, FEM1C, RB1CC1, PHF3, LPGAT1, PRMT9, CPEB2, SBNO1,
ATMIN, PWWP2A, KLHL15, SLC38A2, ZNHIT6, GNA13, BLTP3B, RP11-598P20.3, FBXW11, MTDH, PIK3CA, EEA1, ABHD17B, AGGF1, VPS37A, WASL, CD2AP, CRNKL1, TAF4B, RCOR1, PDZD8, ATP11B, FRS2, TMPPE, RNF6,
SHOC2, GSK3B, PKN2, ZNF281, TP53BP2, RBBP6, EXOC8, RP11-170L3.4, ITCH, KRT18P63, RRN3, AHR, RBAK, RBMXL1, RAB3GAP2, PTP4A1, TRIM23, IPO11, LARP1B, MAP4K3, PIK3R4, KLHL11, RSBN1, MSL2, USP32,
ANKRD13C, SOCS6, ASB7, SLC10A5, CLCN3, ARHGAP21, ARFGEF2, RP11-526D8.11, ZFR, FBXO11, JMY, RLIM, CEP120, DDX18P1, FHIP2A, REST, NUFIP1, KBTBD8, ZNF551, PAPOLG, AFF4, RDH14, DDX20, NCOA3, STYX,
TRIM33, PTP4A2, RPS29P22, BRAF, SENP1, DBR1, MFAP3, RP11-456P18.2, ZNF770, ZC3H12C, TRAPPC6B, RNF180, MSH3, ZBTB24, ZBTB6, NUP98, USPL1, GPBP1, KRR1, CDKN2AIP, NCKAP1, FANCM, NECTIN3, ZNF175, SCB-64M4.1,
RB1, BNIP2, GTF2A1, ZBTB41, POLR2M, RAB6A, TAB2, ZNF217, KLF18, ZNF518B, RP11-392O18.2, FAM90A27P, OXSR1, WDR36, ZNF112, SLK, ZSCAN5C, RP11-440D17.5, LARP4, PALB2, C1DP2, SNAPC3, KCTD9, G3BP2, PDS5A,
OSBPL8, SIAH1, ZNF639, NT5C1B, CDK13, PRR23D2, TBL1XR1, NCR3LG1, B3GALNT2P1, YARS2, DNAJC13, ZNF705A, AURKAP1, PRSS58, ZNF705EP, CHIC1, RIMOC1, LIN54, ZSCAN5DP, PNPLA8, SPOPL, ZNF614, CARNMT1, ATF2, AC073135.3,
CHM, PRR23D1, RELCH, SRSF8, SDE2, FAM90A17, TRIM51CP, TBK1, IPO7, ZNF800, RP11-466G12.2, ZNF705D, RP11-60C6.8, RP11-463D19.2, ZSCAN4, ACSL3, IPO8, AL008723.1, HIPK1, FBXL4, TRIM64, ZZZ3, PNP, KHDC1P1, FAM90A25P,
SLC30A6, RP11-321E2.13, KBTBD7, RNF169, DMXL1, MRPL19, PPP1R12A, SPAST, TRIM49C, TEC, SP1, RP11-432M8.2, RP11-366M4.8, FAM90A28P, TRIM64FP, DEFB119, TRIM51BP, DHX32, TRIM51, FRG2B, ICE1, TRIM53CP, CBX5P1, FAM90A10, RFPL1,
TRIM43B, IPO5, PRAMEF8, TRIM48, TRIM43, CTD-2370N5.3, RP11-432M8.17, RFK, AKAP11, CBLL1, NT5C1B-RDH14, RFPL4B, RPL7P35, RP11-554D14.4, PRAMEF26, CTC-360J11.5, TRIM51EP, KIAA1143, CTB-25J19.1, PUM1, PRAMEF36P, MIER3, RP11-60C6.5, RP11-432M8.11, PRAMEF9,
CCNA1, PRAMEF15, RP11-123G9.1, PRAMEF33, KHDC1L, TPRX1, RFPL2, ZFP91, TAS2R50, AC125232.1, RP11-21M7.2, MSANTD4, STAG1, TPRX2, TRIM32, FIP1L1, CNST, TRIM49B, RP11-257K9.8, PSPC1, HNRNPCL2, CNOT1, SLC34A2, TRIM43CP, KRT19P1
